ZEB2 (zinc finger E-box binding homeobox 2)
Homo sapiens, ChEA3 tissue library, lung

Content: genes co-expressed with the factor in samples of this tissue

Co-expressed genes (300):
PLXDC2, CARD8, CELF2, FMNL3, ELMO1, NCKAP1L, STARD9, NHSL2, GUCY1A2, ROBO2, PRDM6, FLI1, SCN7A, ARHGEF6, FAT4, COLEC12, DOCK8, N4BP2L2, DOCK2, TET2, UNC5C, LPAR6, FREM1, DOCK11, ABCA6,
TRANK1, ITGA8, COL6A6, SMARCA2, TRIM38, PTCH1, PREX2, PDE3B, SAMHD1, TCF4, RBMS1, UTRN, JAK2, ADGRB3, PGR, PIEZO2, ABCA8, SETBP1, RASGEF1B, LIFR, ARHGAP31, RC3H1, TACC1, ARHGAP28, CACNA1C,
SP100, KAT6B, PARVG, MEIS1, TRIM22, QKI, TNRC6B, DPYD, NAIP, CIITA, ADA2, MBNL1, NKD1, CD84, CMKLR1, CFLAR, SHROOM4, GBP4, MACF1, SPG11, EPS15, SYNE1, GRK3, APOL6, SNRK,
MARCHF1, KCTD12, RUNX1T1, ITPR1, EVL, FGD2, FGD5, RSPO2, BTN3A3, GAS7, NKTR, ZNF662, MAP3K1, MORC3, IGSF10, NCOA1, CASS4, MAF, SLC8A1, PPM1K, PTPRD, HMCN1, LAPTM5, MEOX2, PRDM2,
DNAJB14, TNRC6C, DOCK4, DENND4A, HERC1, SENP7, LYST, CCND2, NFIB, BTN3A1, LAMA2, COL14A1, RBMS3, DDX6, ZNF25, PCDH17, SPATA13, GUCY1A1, SYNE3, CNTRL, ITGAL, PIK3R1, ENTPD1, LNPEP, BMPR2,
CD93, MEF2C, PIK3CG, UBR2, SAMD9L, ZBTB37, FAM13C, PLCL1, CDH23, GAB3, LDLRAD4, BTN3A2, USP4, CYBB, SLCO2B1, SH2B3, RYR2, RASL12, ANKRD12, ZNF423, GFRA2, DMTF1, ANKRD44, GAB1, DIPK2B,
MTMR10, ATXN1, PECAM1, WIPF1, BLTP1, PPP1R12A, LILRB1, CYP4V2, ATXN7, ARHGAP30, WDFY4, XAF1, TXNIP, UBA7, FOXN3, SPN, MAN1A1, BICRAL, MEF2A, BMP5, BAZ2B, KLHL3, ADD3, MBD5, DOCK10,
XRN1, TMEM273, MDM4, AGO3, MRC1, SPON1, MPEG1, ITGAM, KLHL6, CD302, ADH1B, TBX4, PHACTR2, LAMA4, ITSN2, SUSD6, ROCK1, S1PR1, CYTH4, MAML2, FBXL5, NLRC5, NPHP3, PRKCB, FCGR3A,
MKNK1, SETX, PIK3R5, GIT2, GOLGA8N, PAN3, JMJD1C, COL21A1, A2M, CCDC69, SNX29, HCLS1, CARINH, SSH2, MYO1F, CD4, MGAT4A, RCBTB2, PLEKHH2, LAIR1, PPP1R12B, HIPK3, CD37, DMD, HECTD2,
TGFBR3, RBM5, CD36, SORBS1, TTC28, GVINP1, EDNRA, MS4A7, TBX5, ITGB2, ITM2B, RCSD1, NAALAD2, IKZF1, NHLRC2, CLEC7A, PAG1, TNS1, GSAP, TRPC6, LRRFIP1, MIER1, TFEC, ZNF441, ITGA1,
AKAP13, GPR34, ABCA10, LCP2, RP11-848G14.5, CENPC, FKBP15, CSF1R, PJA2, HLA-E, ATF7IP, COL6A5, N4BP2L1, CASP10, SLFN11, C1QTNF7, SLFN12L, CTSS, SACM1L, ELF2, PLCB2, AKNA, CASP1, SCAF11, RNF38,
FPR3, KDR, SH2D3C, MDFIC, HLA-DQA1, DOP1A, ZMYM6, FAM13B, PEAK1, VSTM4, ERAP1, KLF12, CPQ, PDS5B, IQSEC1, IGF1, LILRB5, DDHD1, ARAP2, LSAMP, IL10RA, USP15, IQGAP2, PTEN, GIMAP8
